Organism: Homo sapiens
Source: DGIdb

Targets (9):
- ADRA2B (adrenoceptor alpha 2B): agonist; ChEMBL
- ADRB2 (adrenoceptor beta 2): agonist; ChEMBL, DTC
- ADRA2C (adrenoceptor alpha 2C): agonist; ChEMBL
- ADRA2A (adrenoceptor alpha 2A): agonist; ChEMBL
- ADRA1B (adrenoceptor alpha 1B): agonist; ChEMBL
- ADRB3 (adrenoceptor beta 3): agonist; ChEMBL
- ADRA1D (adrenoceptor alpha 1D): agonist; ChEMBL
- ADRB1 (adrenoceptor beta 1): agonist; ChEMBL
- ADRA1A (adrenoceptor alpha 1A): agonist; ChEMBL

Compound: DIPIVEFRIN HYDROCHLORIDE
